Gene list: lrr
Species: Homo sapiens
Database: Harmonizome dataset GeneRIF Biological Term Annotations
Set type: biological term
Association: gene-biological term associations from literature-supported statements describing functions of genes
Measurement: association by literature curation

Genes (15):
- ANP32A (acidic nuclear phosphoprotein 32 family member A)
- DMBT1 (deleted in malignant brain tumors 1)
- FGFR1 (fibroblast growth factor receptor 1)
- FMOD (fibromodulin)
- GP1BA (glycoprotein Ib platelet subunit alpha)
- GP1BB (glycoprotein Ib platelet subunit beta)
- GP9 (glycoprotein IX platelet)
- LRIT3 (leucine rich repeat, Ig-like and transmembrane domains 3)
- LRRK2 (leucine rich repeat kinase 2)
- NLRP1 (NLR family pyrin domain containing 1)
- NOD1 (nucleotide binding oligomerization domain containing 1)
- OMD (osteomodulin)
- RIPK2 (receptor interacting serine/threonine kinase 2)
- SLIT2 (slit guidance ligand 2)
- VWF (von Willebrand factor)
